# CDK7 (cyclin dependent kinase 7)

Organism: Homo sapiens
Source: KEA3, Cheng.KSIN library
Content: kinase-substrate interactions compiled by Cheng and colleagues

Substrates (62):
- AR (androgen receptor)
- CAMKK1 (calcium/calmodulin dependent protein kinase kinase 1)
- CBL (Cbl proto-oncogene)
- CDK1 (cyclin dependent kinase 1)
- CDK11B (cyclin dependent kinase 11B)
- CDK2 (cyclin dependent kinase 2)
- CDK4 (cyclin dependent kinase 4)
- CDK6 (cyclin dependent kinase 6)
- CILK1 (ciliogenesis associated kinase 1)
- CNOT6 (CCR4-NOT transcription complex subunit 6)
- CRY1 (cryptochrome circadian regulator 1)
- CSRP3 (cysteine and glycine rich protein 3)
- CTTN (cortactin)
- E2F1 (E2F transcription factor 1)
- EIF4B (eukaryotic translation initiation factor 4B)
- ESR1 (estrogen receptor 1)
- FGR (FGR proto-oncogene, Src family tyrosine kinase)
- HDAC8 (histone deacetylase 8)
- HES1 (hes family bHLH transcription factor 1)
- HIRIP3 (HIRA interacting protein 3)
- HSFY1 (heat shock transcription factor Y-linked 1)
- HSPA2 (heat shock protein family A (Hsp70) member 2)
- LASP1 (LIM and SH3 protein 1)
- MBNL3 (muscleblind like splicing regulator 3)
- MCM2 (minichromosome maintenance complex component 2)
- MDFI (MyoD family inhibitor)
- MDM4 (MDM4 regulator of p53)
- MLX (MAX dimerization protein MLX)
- MXD1 (MAX dimerization protein 1)
- NABP1 (nucleic acid binding protein 1)
- NCBP2 (nuclear cap binding protein subunit 2)
- NEUROD1 (neuronal differentiation 1)
- NFATC4 (nuclear factor of activated T cells 4)
- NOC2L (NOC2 like nucleolar associated transcriptional repressor)
- NOL7 (nucleolar protein 7)
- NR5A1 (nuclear receptor subfamily 5 group A member 1)
- NUP133 (nucleoporin 133)
- ORC4 (origin recognition complex subunit 4)
- OTUD7B (OTU deubiquitinase 7B)
- PCGF6 (polycomb group ring finger 6)
- PER1 (period circadian regulator 1)
- PINX1 (PIN2 (TERF1) interacting telomerase inhibitor 1)
- POLR2A (RNA polymerase II subunit A)
- POU2F1 (POU class 2 homeobox 1)
- PPP1R13L (protein phosphatase 1 regulatory subunit 13 like)
- PPP2R1B (protein phosphatase 2 scaffold subunit Abeta)
- PSPC1 (paraspeckle component 1)
- RARA (retinoic acid receptor alpha)
- RARG (retinoic acid receptor gamma)
- RCHY1 (ring finger and CHY zinc finger domain containing 1)
- RNASEH2C (ribonuclease H2 subunit C)
- RPA2 (replication protein A2)
- SET (SET nuclear proto-oncogene)
- SMAD1 (SMAD family member 1)
- SMAD4 (SMAD family member 4)
- SMARCC2 (SWI/SNF related BAF chromatin remodeling complex subunit C2)
- SOX10 (SRY-box transcription factor 10)
- TP53 (tumor protein p53)
- VHL (von Hippel-Lindau tumor suppressor)
- XRCC1 (X-ray repair cross complementing 1)
- ZCCHC8 (zinc finger CCHC-type containing 8)
- ZYX (zyxin)
